Term: peripheral blood
Species: Rattus norvegicus
Database: TISSUES (Jensen lab), knowledge channel; confidence from 1 to 5
Description: Blood circulating throughout the body.
Identifier: BTO:0000553
Parent terms: part of blood
Child terms with annotated genes: dendritic cell (1)
Aspect: BrendaTissueOBO

Genes annotated directly (1):
- Ykt6 (YKT6 vesicular SNARE protein): confidence 4, UniProtKB-RC

Further genes annotated to more specific terms (1):
Rplp0
